Gene list: parthenolide
Species: Homo sapiens
Database: Harmonizome dataset GeneRIF Biological Term Annotations
Set type: biological term
Association: gene-biological term associations from literature-supported statements describing functions of genes
Measurement: association by literature curation

Genes (13):
MAPK14, PMAIP1, CDKN1A, NFKB1, AKT1, PRKAA1, TNFSF10, EIF4EBP1, CHUK, TNFRSF10B, HSPA4, KEAP1, AIFM1
